regulation of termination of DNA-templated transcription
Pseudomonas aeruginosa PAO1, Gene Ontology annotations

Any process that modulates the frequency, rate, extent, or location of DNA-templated transcription termination, the process in which transcription is completed; the formation of phosphodiester bonds ceases, the RNA-DNA hybrid dissociates, and RNA polymerase releases the DNA.

Identifier: GO:0031554
Synonyms: regulation of DNA-dependent transcription, termination; regulation of DNA-templated transcription, termination; regulation of transcription termination, DNA-dependent
Parent terms: is a regulation of protein-containing complex disassembly; is a regulation of RNA biosynthetic process
Regulates: regulates DNA-templated transcription termination
Child terms with annotated genes: negative regulation of termination of DNA-templated transcription (3)
Aspect: biological process
Evidence codes: IEA electronic annotation

Genes annotated directly (1):
- nusA (transcription elongation factor NusA): involved in, IEA

Further genes annotated to more specific terms (2):
amiR nusG
